Organism: Schizosaccharomyces pombe
Source: PomBase single-locus phenotype annotations

Genes whose perturbation gives this phenotype (8):
- bgs1 (primary septum and spore wall linear 1,3-beta-glucan synthase catalytic subunit Bgs1): bgs1+ (wild_type, Knockdown, microscopy) PMID:30332655
- bgs3 (cell wall 1,3-beta-glucan synthase catalytic subunit Bgs3): bgs3-1 (amino_acid_mutation, Not assayed or wild type, microscopy) PMID:42786154
- ghs2 (glucosidase): ghs2-2 (amino_acid_mutation, Not assayed or wild type, microscopy) PMID:42786154
- its3 (1-phosphatidylinositol-4-phosphate 5-kinase): its3-1 (amino_acid_mutation, Not assayed or wild type, microscopy) PMID:40931936
- orb6 (serine/threonine protein kinase Orb6): orb6-167 (unknown, Not assayed or wild type, microscopy) PMID:40931936
- pos1 (protein Pos1): pos1delta (deletion, microscopy) PMID:40931936
- sec3 (exocyst complex subunit Sec3): sec3-2 (amino_acid_mutation, Not assayed or wild type, microscopy) PMID:40931936
- spa2 (GTPase-activating protein): spa2(1-500) (partial_amino_acid_deletion, Not assayed or wild type, microscopy) PMID:40931936; spa2(1-360) (partial_amino_acid_deletion, Not assayed or wild type, microscopy) PMID:40931936; spa2deltaCC2 (partial_amino_acid_deletion, Not assayed or wild type, microscopy) PMID:40931936; 1 more

Phenotype: decreased protein localization to cell division site, with protein mislocalized to cytoplasm
A cell phenotype observed in the vegetative growth phase of the life cycle in which the localization of a protein to the site of cell division is decreased, and some of the protein is present in the cytoplasm instead.
Identifier: FYPO:0006221
Synonyms: decreased protein localisation to cell division site, with protein mislocalised to cytoplasm; decreased protein localization to cell division site, with protein mislocalized to cytoplasm, during vegetative growth; reduced protein localization to cell division site, with protein mislocalized to cytoplasm
Parent terms: is a protein mislocalized to cytoplasm during vegetative growth; is a decreased protein localization to cell division site
